ABarapapa
Caenorhabditis elegans, WormBase anatomy annotations

embryonic cell

Identifier: WBbt:0006644
Parent terms: is a embryonic cell

Genes expressed here (4):
- hcp-3 (Histone H3-like centromeric protein hcp-3): uncertain, WBPaper00005281
- egl-18 (Putative transcription factor egl-18): WBPaper00004833
- elt-6 (Transcription factor elt-6): WBPaper00040986; WBPaper00004833
- hlh-2 (Helix-loop-helix protein hlh-2): WBPaper00002826

Genes expressed here: WBPaper00040986 (19):
- nfyb-1 (Nuclear transcription factor Y subunit nfyb-1)
- cnd-1 (Neurogenic differentiation factor 1)
- myrf-2 (Myelin regulatory factor homolog 2, N-terminal)
- ceh-21 (Homeobox protein ceh-21)
- isw-1 (Chromatin-remodeling complex ATPase chain isw-1)
- ceh-41 (Homeobox domain-containing protein)
- mep-1 (MOG interacting and ectopic P-granules protein 1)
- cep-1 (Transcription factor cep-1)
- pbrm-1 (Bromo domain-containing protein;HMG box domain-containing protein)
- dpl-1 (Transcription factor dpl-1)
- sup-37 (C2H2-type domain-containing protein)
- lsy-27 (Zinc finger protein lsy-27)
- nhr-2 (Nuclear hormone receptor family member nhr-2)
- B0310.2 (C2H2-type domain-containing protein;Putative zinc finger protein B0310.2)
- pha-4 (Defective pharyngeal development protein 4)
- lin-26 (Transcription factor lin-26)
- C25D7.10 (TPT domain-containing protein)
- moe-3 (CCCH-type zinc finger protein moe-3)
- sdz-28 (BTB domain-containing protein)
